Organism: Xenopus tropicalis
Source: Gene Ontology annotations
Aspect: molecular function
Evidence codes: IBA biological aspect of ancestor

Genes annotated directly (1):
- ccs: enables, IBA

GO term: superoxide dismutase copper chaperone activity
A copper chaperone activity that specifically delivers copper to the Cu-Zn superoxide dismutase, to activate superoxide dismutase activity.
Identifier: GO:0016532
Synonyms: superoxide dismutase copper carrier activity
Parent terms: is a copper chaperone activity
